# Pathologic Neovascularization

Organism: Homo sapiens
Source: DisGeNET, all sources
Class: Pathologic Function

Score 0.3 or more (6):
TEK VEGFA BMI1 CLU KDR TNFSF10

Score below 0.1, mostly text-mined (10):
- ANGPT1 (angiopoietin 1)
- ANGPT2 (angiopoietin 2)
- CCN2 (cellular communication network factor 2)
- ITGB4 (integrin subunit beta 4)
- NDP (norrin cystine knot growth factor NDP)
- ZEB1 (zinc finger E-box binding homeobox 1)
- ADAM15 (ADAM metallopeptidase domain 15)
- NRP1 (neuropilin 1)
- JAM3 (junctional adhesion molecule 3)
- REM2 (RRAD and GEM like GTPase 2)

UMLS: C0027686
